Organism: Homo sapiens
Source: Harmonizome dataset NURSA Protein Complexes
Set type: protein complex
Association: protein-protein complex associations by identification of protein in complex recovered using IP-MS
Measurement: protein complex by immuno-precipitation followed by mass spectrometry

Genes (61):
- ABCA2 (ATP binding cassette subfamily A member 2)
- ADCK5 (aarF domain containing kinase 5)
- ARHGEF1 (Rho guanine nucleotide exchange factor 1)
- BAIAP2L1 (BAR/IMD domain containing adaptor protein 2 like 1)
- C4B (complement C4B (Chido/Rodgers blood group))
- CDC42BPA (CDC42 binding protein kinase alpha)
- CFI (complement factor I)
- CHD9 (chromodomain helicase DNA binding protein 9)
- CLUH (CLUH binding protein of NUMT mRNA)
- DCD (dermcidin)
- DDX17 (DEAD-box helicase 17)
- DNAH1 (dynein axonemal heavy chain 1)
- DNAJC5B (DnaJ heat shock protein family (Hsp40) member C5 beta)
- DSG1 (desmoglein 1)
- EEF1G (eukaryotic translation elongation factor 1 gamma)
- EXOSC10 (exosome component 10)
- FLNA (filamin A)
- GTF2IRD2B (GTF2I repeat domain containing 2B)
- HSPA1B (heat shock protein family A (Hsp70) member 1B)
- HSPA2 (heat shock protein family A (Hsp70) member 2)
- HSPA5 (heat shock protein family A (Hsp70) member 5)
- HSPA6 (heat shock protein family A (Hsp70) member 6)
- HSPA8 (heat shock protein family A (Hsp70) member 8)
- ICA1 (islet cell autoantigen 1)
- IPO11 (importin 11)
- IRF2BP2 (interferon regulatory factor 2 binding protein 2)
- KCNQ2 (potassium voltage-gated channel subfamily Q member 2)
- KRAS (KRas proto-oncogene, GTPase)
- LMNA (lamin A/C)
- MED25 (mediator complex subunit 25)
- MYH9 (myosin heavy chain 9)
- NUCLEOLIN (nucleolin multifunctional protein)
- OVOL3 (ovo like zinc finger 3)
- PKD1L3 (polycystin 1 like 3, transient receptor potential channel interacting)
- RASIP1 (Ras interacting protein 1)
- RB1CC1 (RB1 inducible coiled-coil 1)
- RPA1 (replication protein A1)
- RPL11 (ribosomal protein L11)
- RPS3 (ribosomal protein S3)
- SERPINC1 (serpin family C member 1)
- SF3A1 (splicing factor 3a subunit 1)
- SKA2 (spindle and kinetochore associated complex subunit 2)
- SKA3 (spindle and kinetochore associated complex subunit 3)
- SPACA7 (sperm acrosome associated 7)
- SPATA31E1 (SPATA31 subfamily E member 1)
- SPTAN1 (spectrin alpha, non-erythrocytic 1)
- SRPX (sushi repeat containing protein X-linked)
- TBC1D10B (TBC1 domain family member 10B)
- TKTL1 (transketolase like 1)
- TRIM39 (tripartite motif containing 39)
- TUBB (tubulin beta class I)
- TUBB2A (tubulin beta 2A class IIa)
- TUBB6 (tubulin beta 6 class V)
- TUBB7P (tubulin beta 7 pseudogene)
- UGT1A3 (UDP glucuronosyltransferase family 1 member A3)
- UQCRC2 (ubiquinol-cytochrome c reductase core protein 2)
- VIM (vimentin)
- VPS13B (vacuolar protein sorting 13 homolog B)
- VRK2 (VRK serine/threonine kinase 2)
- XRCC6 (X-ray repair cross complementing 6)
- XYLT1 (xylosyltransferase 1)

Gene set: SC-25378 (KAT5)
